# tRNA-intron endonuclease complex

Organism: Sus scrofa
Source: Gene Ontology annotations
Aspect: cellular component
Evidence codes: IBA biological aspect of ancestor; IEA electronic annotation

A protein complex that catalyzes the endonucleolytic cleavage of pre-tRNA, producing 5'-hydroxyl and 2',3'-cyclic phosphate termini, and specifically removing the intron.

Genes annotated directly (4):
- CLP1 (cleavage factor polyribonucleotide kinase subunit 1): part of, IEA
- TSEN2 (tRNA splicing endonuclease subunit 2): part of, IEA; IBA
- TSEN34 (tRNA splicing endonuclease subunit 34): part of, IEA
- TSEN54 (tRNA splicing endonuclease subunit 54): part of, IBA; IEA

Identifier: GO:0000214
Synonyms: SEN complex; tRNA splicing endonuclease complex
Parent terms: is a nuclear protein-containing complex; is a endoribonuclease complex
